Organism: Homo sapiens
Source: miEAA, NPInter mature

microRNAs (23):
hsa-miR-129-2-3p, hsa-miR-590-3p, hsa-miR-513a-3p, hsa-miR-671-3p, hsa-miR-518a-3p, hsa-miR-4282, hsa-miR-300, hsa-miR-27b-3p, hsa-miR-335-3p, hsa-miR-374a-3p, hsa-miR-527, hsa-miR-129-1-3p, hsa-miR-4328, hsa-miR-1258, hsa-miR-1229-3p, hsa-miR-381-3p, hsa-miR-374b-3p, hsa-miR-128-3p, hsa-miR-582-3p, hsa-miR-1233-3p, hsa-miR-27a-3p, hsa-miR-651-5p, hsa-miR-450b-3p

microRNA set: TRIM21
